PAGE5 (Homo sapiens): relations recorded in curated interaction databases

PAGE5 interacts with DCAF15 (BioGRID) [PMID 31452512]; ERF (BioGRID) [PMID 33961781]; FAM107B (BioGRID) [PMID 33961781]; H4C1 (BioGRID) [PMID 33961781]; H4C11 (BioGRID) [PMID 33961781]; H4C12 (BioGRID) [PMID 33961781]; H4C13 (BioGRID) [PMID 33961781]; H4C14 (BioGRID) [PMID 33961781]; H4C15 (BioGRID) [PMID 33961781]; H4C16 (BioGRID) [PMID 33961781]; H4C2 (BioGRID) [PMID 33961781]; H4C3 (BioGRID) [PMID 33961781]; H4C4 (BioGRID) [PMID 33961781]; H4C5 (BioGRID) [PMID 33961781]; H4C6 (BioGRID) [PMID 33961781]; H4C8 (BioGRID) [PMID 33961781]; H4C9 (BioGRID) [PMID 33961781]; KRT83 (BioGRID) [PMID 33961781]; MEOX2 (BioGRID) [PMID 32296183]; PAGE2 (BioGRID) [PMID 33961781]; POT1 (IntAct/BioGRID) [PMID 21044950]; PRR15 (BioGRID) [PMID 33961781]; SPATA2L (BioGRID) [PMID 33961781]; TAF1 (BioGRID) [PMID 31753913]; ZNF460 (BioGRID) [PMID 33961781].